# IRAK1

Organism: Homo sapiens
Source: miEAA, NPInter mature

microRNAs (45):
- hsa-miR-1180-3p
- hsa-miR-1197
- hsa-miR-1226-3p
- hsa-miR-1231
- hsa-miR-1237-3p
- hsa-miR-125a-3p
- hsa-miR-1271-5p
- hsa-miR-1275
- hsa-miR-132-3p
- hsa-miR-142-3p
- hsa-miR-146a-3p
- hsa-miR-146b-3p
- hsa-miR-150-3p
- hsa-miR-1914-3p
- hsa-miR-193b-3p
- hsa-miR-214-3p
- hsa-miR-3120-3p
- hsa-miR-3199
- hsa-miR-324-3p
- hsa-miR-326
- hsa-miR-328-3p
- hsa-miR-330-3p
- hsa-miR-339-3p
- hsa-miR-33a-3p
- hsa-miR-346
- hsa-miR-34b-3p
- hsa-miR-370-3p
- hsa-miR-371a-3p
- hsa-miR-4256
- hsa-miR-4288
- hsa-miR-4292
- hsa-miR-4297
- hsa-miR-511-5p
- hsa-miR-548v
- hsa-miR-569
- hsa-miR-591
- hsa-miR-617
- hsa-miR-632
- hsa-miR-641
- hsa-miR-670-3p
- hsa-miR-6893-3p
- hsa-miR-7153-5p
- hsa-miR-744-3p
- hsa-miR-767-3p
- hsa-miR-93-3p
